# Fur-1 iModulon

Organism: Escherichia coli K-12 MG1655
Source: iModulonDB, dataset precise1k
Method: independent component analysis of an RNA expression compendium
Expression variance explained: 0.96%

Member genes:
- fhuB (b0153): iron(III) hydroxamate ABC transporter membrane subunit [Inorganic ion transport and metabolism]
- entD (b0583): phosphopantetheinyl transferase EntD [Coenzyme transport and metabolism]
- fepA (b0584): ferric enterobactin outer membrane transporter [Inorganic ion transport and metabolism]
- fes (b0585): enterochelin esterase [Inorganic ion transport and metabolism]
- entF (b0586): apo-serine activating enzyme [Secondary metabolites biosynthesis, transport, and catabolism]
- fepC (b0588): ferric enterobactin ABC transporter ATP binding subunit [Inorganic ion transport and metabolism]
- fepG (b0589): ferric enterobactin ABC transporter membrane subunit FepG [Inorganic ion transport and metabolism]
- fepD (b0590): ferric enterobactin ABC transporter membrane subunit FebD [Inorganic ion transport and metabolism]
- entS (b0591): enterobactin exporter EntS [Amino acid transport and metabolism]
- fepB (b0592): ferric enterobactin ABC transporter periplasmic binding protein [Inorganic ion transport and metabolism]
- entC (b0593): isochorismate synthase EntC [Coenzyme transport and metabolism]
- entE (b0594): 2,3-dihydroxybenzoate-AMP ligase [Secondary metabolites biosynthesis, transport, and catabolism]
- entB (b0595): enterobactin synthase component B [Secondary metabolites biosynthesis, transport, and catabolism]
- entA (b0596): 2,3-dihydro-2,3-dihydroxybenzoate dehydrogenase [Lipid transport and metabolism]
- entH (b0597): proofreading thioesterase in enterobactin biosynthesis [Secondary metabolites biosynthesis, transport, and catabolism]
- ybiI (b0803): zinc finger domain-containing protein YbiI [Signal transduction mechanisms]
- ybiX (b0804): PKHD-type hydroxylase YbiX [Function unknown]
- fiu (b0805): putative iron siderophore outer membrane transporter [Inorganic ion transport and metabolism]
- fhuE (b1102): ferric coprogen/ferric rhodotorulic acid outer membrane transporter [Inorganic ion transport and metabolism]
- sodB (b1656): superoxide dismutase (Fe) [Energy production and conversion]
- sufE (b1679): sulfur acceptor for SufS cysteine desulfurase [Function unknown]
- sufS (b1680): L-cysteine desulfurase [Coenzyme transport and metabolism]
- sufD (b1681): Fe-S cluster scaffold complex subunit SufD [Post-translational modification, protein turnover,and chaperones]
- sufC (b1682): Fe-S cluster scaffold complex subunit SufC [Inorganic ion transport and metabolism]
- ydiE (b1705): PF10636 family protein YdiE [Inorganic ion transport and metabolism]
- rcnA (b2106): Ni(2(+))/Co(2(+)) exporter [Intracellular trafficking, secretion, and vesicular transport]
- cirA (b2155): ferric dihyroxybenzoylserine outer membrane transporter [Inorganic ion transport and metabolism]
- nrdI (b2674): dimanganese-tyrosyl radical cofactor maintenance flavodoxin NrdI [Nucleotide transport and metabolism]
- nrdE (b2675): ribonucleoside-diphosphate reductase 2 subunit alpha [Nucleotide transport and metabolism]
- nrdF (b2676): ribonucleoside-diphosphate reductase 2 subunit beta [Nucleotide transport and metabolism]
- ybdZ (b4511): enterobactin biosynthesis protein YbdZ [Function unknown]
- yjjZ (b4567): protein YjjZ [Function unknown]

Regulator: Fur
Function: Iron sensing and uptake, enterobactin biosynthesis, iron-sulfur cluster activation, iron sequestration
Category: Uncharacterized
Overlap with the known regulon: precision 88%, recall 22%
